# joint laxity

Organism: Mus musculus
Source: Mouse Genome Informatics, Mammalian Phenotype annotations of single-gene genotypes

looseness or lack of stability of a joint; may be caused by a number of factors including intraarticular disease and injury or slacking of extraarticular structures such as joint capsules, ligaments, and muscles

Genes whose perturbation gives this phenotype (2):
- Flnb (filamin, beta): Flnb<tm1Vshn>/Flnb<tm1Vshn> PMID:17510210
- Csgalnact1 (chondroitin sulfate N-acetylgalactosaminyltransferase 1): Csgalnact1<tm1.1Migar>/Csgalnact1<tm1.1Migar> PMID:30459452

Identifier: MP:0030797
Synonyms: joint instability; lax joints
Parent terms: is a abnormal joint mobility
